transepithelial transport (GO:0070633)
Homo sapiens, miEAA, GO Annotations indirect mature

microRNAs (150):
hsa-let-7b-5p, hsa-miR-1-3p, hsa-miR-10a-5p, hsa-miR-1237-3p, hsa-miR-124-3p, hsa-miR-1248, hsa-miR-1255a, hsa-miR-1255b-5p, hsa-miR-125b-5p, hsa-miR-1273h-5p, hsa-miR-129-5p, hsa-miR-1291, hsa-miR-1323, hsa-miR-1324, hsa-miR-134-5p, hsa-miR-142-3p, hsa-miR-145-5p, hsa-miR-149-3p, hsa-miR-15a-3p, hsa-miR-16-2-3p, hsa-miR-16-5p, hsa-miR-181a-2-3p, hsa-miR-181a-5p, hsa-miR-1825, hsa-miR-186-5p,
hsa-miR-1908-5p, hsa-miR-1910-5p, hsa-miR-192-5p, hsa-miR-195-3p, hsa-miR-199a-5p, hsa-miR-199b-5p, hsa-miR-200c-3p, hsa-miR-204-5p, hsa-miR-21-5p, hsa-miR-211-5p, hsa-miR-2113, hsa-miR-212-3p, hsa-miR-222-3p, hsa-miR-223-3p, hsa-miR-224-5p, hsa-miR-23b-3p, hsa-miR-24-3p, hsa-miR-26b-5p, hsa-miR-296-3p, hsa-miR-30a-3p, hsa-miR-30b-3p, hsa-miR-30c-1-3p, hsa-miR-30c-2-3p, hsa-miR-30d-3p, hsa-miR-30e-3p,
hsa-miR-31-5p, hsa-miR-3122, hsa-miR-3167, hsa-miR-3176, hsa-miR-3180-5p, hsa-miR-3190-5p, hsa-miR-320a-3p, hsa-miR-328-3p, hsa-miR-335-5p, hsa-miR-339-5p, hsa-miR-340-5p, hsa-miR-342-3p, hsa-miR-345-5p, hsa-miR-34b-3p, hsa-miR-361-3p, hsa-miR-3689a-3p, hsa-miR-3689b-3p, hsa-miR-3689c, hsa-miR-369-3p, hsa-miR-374a-5p, hsa-miR-374b-5p, hsa-miR-375-3p, hsa-miR-383-3p, hsa-miR-3913-5p, hsa-miR-3922-3p,
hsa-miR-4284, hsa-miR-4287, hsa-miR-4469, hsa-miR-4496, hsa-miR-450a-1-3p, hsa-miR-451a, hsa-miR-4539, hsa-miR-455-3p, hsa-miR-4635, hsa-miR-4641, hsa-miR-4659a-3p, hsa-miR-4659b-3p, hsa-miR-4685-3p, hsa-miR-4713-5p, hsa-miR-4724-5p, hsa-miR-4728-5p, hsa-miR-4743-5p, hsa-miR-487a-3p, hsa-miR-490-3p, hsa-miR-491-3p, hsa-miR-495-3p, hsa-miR-497-3p, hsa-miR-500a-5p, hsa-miR-501-5p, hsa-miR-5010-3p,
hsa-miR-505-3p, hsa-miR-508-5p, hsa-miR-5195-3p, hsa-miR-519c-3p, hsa-miR-520d-5p, hsa-miR-520h, hsa-miR-524-5p, hsa-miR-548as-3p, hsa-miR-548o-3p, hsa-miR-5582-3p, hsa-miR-5586-5p, hsa-miR-564, hsa-miR-5692b, hsa-miR-5692c, hsa-miR-615-3p, hsa-miR-629-3p, hsa-miR-6512-3p, hsa-miR-6513-5p, hsa-miR-652-5p, hsa-miR-663a, hsa-miR-6720-5p, hsa-miR-6744-5p, hsa-miR-6776-3p, hsa-miR-6779-5p, hsa-miR-6780a-5p,
hsa-miR-6785-5p, hsa-miR-6787-5p, hsa-miR-6788-5p, hsa-miR-6799-5p, hsa-miR-6832-3p, hsa-miR-6835-3p, hsa-miR-6849-3p, hsa-miR-6867-3p, hsa-miR-6868-3p, hsa-miR-6875-3p, hsa-miR-6883-5p, hsa-miR-7-5p, hsa-miR-7106-5p, hsa-miR-7113-3p, hsa-miR-7158-3p, hsa-miR-758-3p, hsa-miR-7977, hsa-miR-873-5p, hsa-miR-876-5p, hsa-miR-887-5p, hsa-miR-889-3p, hsa-miR-9-3p, hsa-miR-9-5p, hsa-miR-96-5p, hsa-miR-98-5p
